Organism: Caenorhabditis elegans
Source: WormEnrichr library Phenotypes WormBase 2018
Set type: genes associated with a phenotype

Genes (9):
- abtm-1 (ABC transmembrane type-1 domain-containing protein;Iron-sulfur clusters transporter ABCB7, mitochondrial)
- atfs-1 (Stress activated transcription factor atfs-1)
- eat-6 (Sodium/potassium-transporting ATPase subunit alpha)
- gld-1 (Female germline-specific tumor suppressor gld-1)
- glod-4 (Glyoxalase 1)
- nlg-1 (Carboxylesterase type B domain-containing protein;Neuroligin-1)
- oga-1 (protein O-GlcNAcase)
- ogt-1 (UDP-N-acetylglucosamine--peptide N-acetylglucosaminyltransferase;protein O-GlcNAc transferase)
- uba-1 (E1 ubiquitin-activating enzyme)

Gene list: protein modification variant WBPhenotype:0001382
